Organism: Mus musculus
Source: Enrichr library MGI Mammalian Phenotype 2017
Set type: genes associated with a phenotype

Genes (9):
Cldn18, Pikfyve, Cdo1, Ada, Ltbp4, Stk40, Ptpn6, B4galt1, Tfap2b

Gene set: MP:0010899 abnormal pulmonary alveolar system morphology
